Organism: Homo sapiens
Source: DSigDB
Evidence: approved drug, ChEMBL activity

Targets (21):
- KDM4A (lysine demethylase 4A): Potency 19952.6 nM
- CYP2C19 (cytochrome P450 family 2 subfamily C member 19)
- HSD17B10 (hydroxysteroid 17-beta dehydrogenase 10): Potency 125.9 nM
- MPHOSPH8 (M-phase phosphoprotein 8): Potency 1888.8 nM
- BAZ2B (bromodomain adjacent to zinc finger domain 2B): Potency 15848.9 nM
- CYP1A2 (cytochrome P450 family 1 subfamily A member 2)
- EHMT2 (euchromatic histone lysine methyltransferase 2): Potency 1412.5 nM; Potency 446.7 nM; Potency 2511.9 nM
- POLB (DNA polymerase beta): Potency 1122.0 nM; Potency 1412.5 nM
- CYP2C9 (cytochrome P450 family 2 subfamily C member 9)
- CYP3A4 (cytochrome P450 family 3 subfamily A member 4)
- RGS4 (regulator of G protein signaling 4): Potency 26679.5 nM
- RECQL (RecQ like helicase): Potency 2238.7 nM; Potency 1412.5 nM; Potency 3548.1 nM
- POLK (DNA polymerase kappa): Potency 2667.9 nM; Potency 8912.5 nM
- POLI (DNA polymerase iota): Potency 2238.7 nM; Potency 25118.9 nM; Potency 2511.9 nM
- ALDH1A1 (aldehyde dehydrogenase 1 family member A1): Potency 17782.8 nM; Potency 5623.4 nM
- KDM4E (lysine demethylase 4E): Potency 3981.1 nM; Potency 15848.9 nM
- BLM (BLM RecQ like helicase): Potency 17782.8 nM
- CBX1 (chromobox 1): Potency 1888.8 nM
- CYP2D6 (cytochrome P450 family 2 subfamily D member 6 (gene/pseudogene))
- GMNN (geminin DNA replication inhibitor): Potency 2818.4 nM
- APEX1 (apurinic/apyrimidinic endodeoxyribonuclease 1): Potency 7943.3 nM; Potency 1584.9 nM; Potency 1122.0 nM

Compound: methyldopa
